Gene set: xpc
Species: Homo sapiens
Database: Harmonizome dataset GeneRIF Biological Term Annotations
Description: xeroderma pigmentosum, complementation group C. This gene encodes a component of the nucleotide excision repair (NER) pathway. There are multiple components involved in the NER pathway, including Xeroderma pigmentosum (XP) A-G and V, Cockayne syndrome (CS) A and B, and trichothiodystrophy (TTD) group A, etc. This component, XPC, plays an important role in the early steps of global genome NER, especially in damage recognition, open complex formation, and repair protein complex formation. Mutations in this gene or some other NER components result in Xeroderma pigmentosum, a rare autosomal recessive disorder characterized by increased sensitivity to sunlight with the development of carcinomas at an early age. Alternatively spliced transcript variants have been found for this gene. [provided by RefSeq, Mar 2009] (NCBI Entrez Gene Database, 7508)
Set type: biological term
Association: gene-biological term associations from literature-supported statements describing functions of genes
Measurement: association by literature curation

Genes (31):
ATM, BRCA1, CASP2, CCND1, CETN2, CUL4A, DDB2, ERCC2, ERCC5, ERCC6, H2AX, KIN, MDM2, MGMT, MMP1, MSH2, NOX1, OGG1, PARP1, RAD23B, RPA1, SIRT1, SMARCA4, SMARCB1, TP53,
USP7, VCP, XPA, XPC, XRCC1, XRCC6
